Organism: Caenorhabditis elegans
Source: Alliance of Genome Resources disease annotations
Evidence codes: IEA electronic annotation

Associated genes (3):
- F26E4.7 (FAS1 domain-containing protein): marker via orthology, IEA based on Postn (Rno)
- zmp-6 (Peptidase metallopeptidase domain-containing protein): marker via orthology, IEA based on Mmp1 (Rno)
- zmp-5 (Peptidase metallopeptidase domain-containing protein): marker via orthology, IEA based on Mmp1 (Rno)

Disease: tendinitis
Clinical syndrome describing overuse tendon injuries characterized by a combination of PAIN, diffuse or localized swelling, and impaired performance.
Identifier: DOID:971
Synonyms: tendinitides; Tendinopathies; Tendinopathy; Tendinoses; Tendinosis; Tendonitides
Parent terms: is a muscular disease; is a myositis; is a Tendon Injuries
